Organism: Homo sapiens
Source: Enrichr library Rummagene transcription factors
Set type: gene sets mined from supplementary tables of open-access papers
Resource: https://rummagene.com/

Genes (11):
- ODAD1 (outer dynein arm docking complex subunit 1)
- ELP3 (elongator acetyltransferase complex subunit 3)
- VILL (villin like)
- CRYZ (crystallin zeta)
- LONP1 (lon peptidase 1, mitochondrial)
- MDH1B (malate dehydrogenase 1B)
- ASB8 (ankyrin repeat and SOCS box containing 8)
- MAEL (maelstrom spermatogenic transposon silencer)
- GUCA1B (guanylate cyclase activator 1B)
- CHPT1 (choline phosphotransferase 1)
- RPS18 (ribosomal protein S18)

Gene set: PMC8124085-NIHMS1700548-supplement-5.xlsx-PheWAS MAF 1 Logit GA-Unnamed 2 MAF
Study: PMC8124085
